# AQR

Organism: Homo sapiens
Source: miEAA, miRTarBase mature

microRNAs (64):
hsa-miR-1273h-5p, hsa-miR-26b-5p, hsa-miR-3689c, hsa-miR-4314, hsa-miR-8085, hsa-miR-8061, hsa-miR-145-5p, hsa-miR-148b-5p, hsa-miR-548c-3p, hsa-miR-941, hsa-miR-6788-5p, hsa-miR-4772-3p, hsa-miR-3180-5p, hsa-miR-659-5p, hsa-miR-4277, hsa-miR-6787-3p, hsa-miR-3130-3p, hsa-miR-30b-3p, hsa-miR-6780a-5p, hsa-miR-30c-2-3p, hsa-miR-6764-5p, hsa-miR-6779-5p, hsa-miR-551b-5p, hsa-miR-4294, hsa-miR-6890-3p,
hsa-miR-3122, hsa-miR-4465, hsa-miR-6807-5p, hsa-miR-211-3p, hsa-miR-3689a-3p, hsa-miR-1297, hsa-miR-26a-5p, hsa-miR-7106-3p, hsa-miR-4252, hsa-miR-5195-3p, hsa-miR-6872-3p, hsa-miR-924, hsa-miR-450a-1-3p, hsa-miR-4326, hsa-miR-1247-3p, hsa-miR-3127-3p, hsa-miR-7151-3p, hsa-miR-627-3p, hsa-miR-3689b-3p, hsa-miR-4760-5p, hsa-miR-6892-5p, hsa-miR-4438, hsa-miR-30c-1-3p, hsa-miR-1304-3p, hsa-miR-1915-3p,
hsa-miR-6736-3p, hsa-miR-3682-3p, hsa-miR-4475, hsa-miR-3649, hsa-miR-767-5p, hsa-miR-3913-5p, hsa-miR-6731-5p, hsa-miR-6513-5p, hsa-miR-665, hsa-miR-887-5p, hsa-miR-6874-3p, hsa-miR-6756-3p, hsa-miR-7113-5p, hsa-miR-6760-5p
